# Abnormality of mitochondrial metabolism

Organism: Homo sapiens
Source: DisGeNET, all sources
Class: Finding

Score 0.1 to 0.3 (21):
- AK2 (adenylate kinase 2)
- SLC25A4 (solute carrier family 25 member 4)
- CACNA1C (calcium voltage-gated channel subunit alpha1 C)
- DNMT1 (DNA methyltransferase 1)
- MT-CO1 (mitochondrially encoded cytochrome c oxidase I)
- MT-CO2 (mitochondrially encoded cytochrome c oxidase II)
- MT-CO3 (mitochondrially encoded cytochrome c oxidase III)
- MT-ND1 (mitochondrially encoded NADH dehydrogenase 1)
- MT-ND4 (mitochondrially encoded NADH dehydrogenase 4)
- MT-ND5 (mitochondrially encoded NADH dehydrogenase 5)
- MT-ND6 (mitochondrially encoded NADH dehydrogenase 6)
- MT-TF (mitochondrially encoded tRNA phenylalanine)
- MT-TH (mitochondrially encoded tRNA histidine)
- MT-TL1 (mitochondrially encoded tRNA leucine 1 (UUA/G))
- MT-TQ (mitochondrially encoded tRNA glutamine)
- MT-TS1 (mitochondrially encoded tRNA serine 1 (UCN))
- MT-TS2 (mitochondrially encoded tRNA serine 2 (AGU/C))
- MT-TW (mitochondrially encoded tRNA tryptophan)
- HIBCH (3-hydroxyisobutyryl-CoA hydrolase)
- AFG2A (AAA ATPase AFG2A)
- IBA57 (iron-sulfur cluster assembly factor IBA57)

UMLS: C4021734
